Organism: Homo sapiens
Source: Harmonizome dataset GeneRIF Biological Term Annotations
Set type: biological term
Association: gene-biological term associations from literature-supported statements describing functions of genes
Measurement: association by literature curation

Genes (14):
- ACTA1 (actin alpha 1, skeletal muscle)
- ACTR2 (actin related protein 2)
- ACTR3 (actin related protein 3)
- DIAPH3 (diaphanous related formin 3)
- CORO1B (coronin 1B)
- MYH9 (myosin heavy chain 9)
- CXCR2 (C-X-C motif chemokine receptor 2)
- ACTRT1 (actin related protein T1)
- ACTL7A (actin like 7A)
- TES (testin LIM domain protein)
- ACTRT2 (actin related protein T2)
- ARPC3 (actin related protein 2/3 complex subunit 3)
- CXCR1 (C-X-C motif chemokine receptor 1)
- ARPC2 (actin related protein 2/3 complex subunit 2)

Set: actinrelated
